cyclin-dependent protein serine/threonine kinase inhibitor activity
Xenopus laevis, Gene Ontology annotations

Binds to and stops, prevents or reduces the activity of a cyclin-dependent protein serine/threonine kinase.

Identifier: GO:0004861
Synonyms: cyclin dependent protein kinase inhibitor activity
Parent terms: is a cyclin-dependent protein serine/threonine kinase regulator activity; is a protein serine/threonine kinase inhibitor activity
Aspect: molecular function
Evidence codes: IEA electronic annotation

Genes annotated directly: enables, IEA (6):
- cdkn1a.L (cyclin-dependent kinase inhibitor 1A L homeolog)
- cdkn1a.S (cyclin-dependent kinase inhibitor 1A S homeolog)
- cdkn1b.S (cyclin-dependent kinase inhibitor 1B (p27, Kip1) S homeolog)
- cdknx.L (cyclin-dependent kinase inhibitor xic1 L homeolog)
- hexim1.L (hexamethylene bis-acetamide inducible 1 L homeolog)
- hexim1.S (hexamethylene bis-acetamide inducible 1 S homeolog)
